Organism: Canis lupus familiaris
Source: Gene Ontology annotations
Aspect: cellular component
Evidence codes: IEA electronic annotation

Genes annotated directly (1):
- RSPH9: part of, IEA

GO term: radial spoke head 1
The portion of the radial spoke 1 that is orthogonal to the elongated stalk and which projects towards the central pair of microtubules within the ciliary axoneme.
Identifier: GO:0120336
Synonyms: radial spokehead 1
Parent terms: is a radial spoke head; part of radial spoke 1
